Organism: Homo sapiens
Source: DisGeNET, curated associations
Class: Disease or Syndrome

Associated genes (14):
- NEK1 (NIMA related kinase 1): score 0.72; CTD, GENOMICS_ENGLAND, ORPHANET, UNIPROT; 3 papers
- DYNC2H1 (dynein cytoplasmic 2 heavy chain 1): score 0.60; CTD, ORPHANET; 3 papers
- IFT54 (intraflagellar transport 54): score 0.40; ORPHANET; 1 papers
- IFT172 (intraflagellar transport 172): score 0.40; CTD; 0 papers
- TTC21B (tetratricopeptide repeat domain 21B): score 0.40; CTD; 0 papers
- IFT140 (intraflagellar transport 140): score 0.30; CTD; 0 papers
- KIAA0586 (KIAA0586): score 0.30; CTD; 0 papers
- IFT52 (intraflagellar transport 52): score 0.30; CTD; 0 papers
- DYNC2LI1 (dynein cytoplasmic 2 light intermediate chain 1): score 0.30; CTD; 0 papers
- DYNC2I1 (dynein 2 intermediate chain 1): score 0.30; CTD; 0 papers
- WDR35 (WD repeat domain 35): score 0.30; CTD; 0 papers
- DYNC2I2 (dynein 2 intermediate chain 2): score 0.30; CTD; 0 papers
- CEP120 (centrosomal protein 120): score 0.30; CTD; 0 papers
- DYNLT2B (dynein light chain Tctex-type 2B): score 0.30; CTD; 0 papers

Disease: Majewski Syndrome
UMLS: C0024507
